Set: acox1
Species: Homo sapiens
Database: Harmonizome dataset GeneRIF Biological Term Annotations
Description: acyl-CoA oxidase 1, palmitoyl. The protein encoded by this gene is the first enzyme of the fatty acid beta-oxidation pathway, which catalyzes the desaturation of acyl-CoAs to 2-trans-enoyl-CoAs. It donates electrons directly to molecular oxygen, thereby producing hydrogen peroxide. Defects in this gene result in pseudoneonatal adrenoleukodystrophy, a disease that is characterized by accumulation of very long chain fatty acids. Alternatively spliced transcript variants encoding different isoforms have been identified. [provided by RefSeq, Jul 2008] (NCBI Entrez Gene Database, 51)
Set type: biological term
Association: gene-biological term associations from literature-supported statements describing functions of genes
Measurement: association by literature curation

Genes (2):
ACOX1 GNPAT
